histone H4-K5 acetylation (GO:0043981)
Rattus norvegicus, miEAA, GO Annotations indirect mature

microRNAs (1):
rno-miR-290
